microRNA set: negative regulation of signaling receptor activity (GO:2000272)
Species: Rattus norvegicus
Database: miEAA, GO Annotations indirect mature

microRNAs (11):
- rno-miR-132-3p
- rno-miR-144-3p
- rno-miR-21-3p
- rno-miR-21-5p
- rno-miR-212-3p
- rno-miR-216a-5p
- rno-miR-26a-5p
- rno-miR-26b-5p
- rno-miR-27a-3p
- rno-miR-27a-5p
- rno-miR-351-5p
